Organism: Arabidopsis thaliana
Source: Gene Ontology annotations
Aspect: molecular function
Evidence codes: EXP inferred from experiment; IBA biological aspect of ancestor; IDA direct assay; IEA electronic annotation; IMP mutant phenotype; ISS sequence or structural similarity

Genes annotated directly (9):
- RECQ4A: enables, IDA PMID:16146519; IMP PMID:18000056; IEA; ISS; 1 more
- RecQl3: enables, IDA PMID:19755539; IEA; IBA
- FANCM: enables, IEA; IBA
- SRS2 (P-loop containing nucleoside triphosphate hydrolases superfamily protein): enables, IDA PMID:19767619; IEA; IBA
- RECQSIM: enables, IDA PMID:16371241; IEA; ISS; IBA
- MCM5 (Minichromosome maintenance (MCM2/3/5) family protein): contributes to, IBA
- RECQL2: enables, IDA PMID:18419780; EXP PMID:19755539; IEA; IBA
- AT5G08110: enables, IEA; IBA
- MCM2 (minichromosome maintenance (MCM2/3/5) family protein): contributes to, IBA

Genes annotated directly: enables, IEA; ISS; IBA (5):
AT1G27880, XPB2, XPB1, RECQ4B, RECQI1

Genes annotated directly: enables, IEA; ISS (4):
MCM8, MCM9, AT2G01440, RCK

Further genes annotated to more specific terms (1):
- MCM6 (minichromosome maintenance (MCM2/3/5) family protein)

GO term: 3'-5' DNA helicase activity
Unwinding a DNA helix in the direction 5' to 3', driven by ATP hydrolysis.
Identifier: GO:0043138
Synonyms: 3' to 5' DNA helicase activity; ATP-dependent 3' to 5' DNA helicase activity; ATP-dependent 3'-5' DNA helicase activity
Parent terms: is a DNA helicase activity
Child terms with annotated genes: single-stranded 3'-5' DNA helicase activity (1)
